Relations of Homo sapiens LOXHD1 in curated interaction databases, through Pathway Commons

LOXHD1 interacts with FKBP4 (IntAct/BioGRID) [PMID 17353931]; NOLC1 (IntAct/BioGRID) [PMID 30021884]; RNF123 (BioGRID) [PMID 29676528]; TSC22D2 (BioGRID) [PMID 27337956].